Organism: Sus scrofa
Source: Gene Ontology annotations
Aspect: cellular component
Evidence codes: IBA biological aspect of ancestor; IEA electronic annotation; ISS sequence or structural similarity

Genes annotated directly (6):
- DCT (dopachrome tautomerase): located in, ISS; IEA
- OCA2 (OCA2 melanosomal transmembrane protein): is active in, IBA | located in, IEA; ISS
- F1SG22: is active in, IBA | located in, IEA
- SLC45A2 (solute carrier family 45 member 2): is active in, IBA | located in, IEA; ISS
- A0A286ZZS9: is active in, IBA | located in, IEA
- RAB32 (RAB32, member RAS oncogene family): located in, IEA; ISS

Genes annotated directly: located in, IEA (12):
- ABCB6 (ATP binding cassette subfamily B member 6)
- CANX (calnexin)
- CTNS (cystinosin, lysosomal cystine transporter)
- DTNBP1 (dystrobrevin binding protein 1)
- GPNMB (glycoprotein nmb)
- MFSD12 (major facilitator superfamily domain containing 12)
- PMEL (premelanosome protein)
- RAB38 (RAB38, member RAS oncogene family)
- RAB7A (RAB7A, member RAS oncogene family)
- TH (tyrosine hydroxylase)
- TPCN2 (two pore segment channel 2)
- TYRP1 (tyrosinase related protein 1)

GO term: melanosome membrane
The lipid bilayer surrounding a melanosome.
Identifier: GO:0033162
Parent terms: is a pigment granule membrane; part of melanosome; part of chitosome
